Organism: Macaca mulatta
Source: Gene Ontology annotations
Aspect: biological process
Evidence codes: IBA biological aspect of ancestor; IEA electronic annotation

Genes annotated directly (5):
- EPHX2 (epoxide hydrolase 2): involved in, IBA; IEA
- PLPP3: involved in, IEA; IBA
- PLPP5: involved in, IBA; IEA
- PLPP6: involved in, IBA; IEA
- PLPP1: involved in, IEA; IBA

Genes annotated directly: involved in, IBA (7):
- PLPPR1
- PLPPR2
- PLPPR3
- PLPPR4
- PLPPR5
- SGPP1 (sphingosine-1-phosphate phosphatase 1)
- SGPP2 (sphingosine-1-phosphate phosphatase 2)

Further genes annotated to more specific terms (30):
- INPP5J (inositol polyphosphate-5-phosphatase J)
- MTMR3 (myotubularin related protein 3)
- INPP5D (inositol polyphosphate-5-phosphatase D)
- MTMR8 (myotubularin related protein 8)
- FIG4 (FIG4 phosphoinositide 5-phosphatase)
- IMPA2 (inositol monophosphatase 2)
- BPNT1 (3'(2'), 5'-bisphosphate nucleotidase 1)
- MTMR1 (myotubularin related protein 1)
- SACM1L (SAC1 like phosphatidylinositide phosphatase)
- PIP4P1 (phosphatidylinositol-4,5-bisphosphate 4-phosphatase 1)
- MTMR4 (myotubularin related protein 4)
- INPP5B (inositol polyphosphate-5-phosphatase B)
- INPP5E (inositol polyphosphate-5-phosphatase E)
- INPP1 (inositol polyphosphate-1-phosphatase)
- MTMR6 (myotubularin related protein 6)
- SYNJ2 (synaptojanin 2)
- INPP5F (inositol polyphosphate-5-phosphatase F)
- MTMR9 (myotubularin related protein 9)
- PIP4P2 (phosphatidylinositol-4,5-bisphosphate 4-phosphatase 2)
- INPP5K (inositol polyphosphate-5-phosphatase K)
- INPPL1 (inositol polyphosphate phosphatase like 1)
- IMPA1 (inositol monophosphatase 1)
- MTMR2 (myotubularin related protein 2)
- SYNJ1 (synaptojanin 1)
- MTMR7 (myotubularin related protein 7)
- PTEN (phosphatase and tensin homolog)
- INPP5A (inositol polyphosphate-5-phosphatase A)
- BPNT2 (3'(2'), 5'-bisphosphate nucleotidase 2)
- OCRL (OCRL inositol polyphosphate-5-phosphatase)
- MTM1 (myotubularin 1)

GO term: phospholipid dephosphorylation
The process of removing one or more phosphate groups from a phosphorylated lipid, any member of a group of substances soluble in lipid solvents but only sparingly soluble in aqueous solvents.
Identifier: GO:0046839
Parent terms: is a dephosphorylation; is a lipid modification
Child terms with annotated genes: phosphatidylinositol dephosphorylation (30)
